Agammaglobulinemia 8
Rattus norvegicus, Rat Genome Database disease ontology annotations

Identifier: DOID:9008152
Synonyms: AGM8; TCF3-RELATED CONDITION
Parent terms: is a agammaglobulinemia
Child terms with annotated genes: agammaglobulinemia 8A (1); agammaglobulinemia 8B (1)
Evidence codes: ISO sequence orthology

Genes annotated directly (1):
- Tcf3 (transcription factor 3): ISO from ClinVar PMID:17576681
